Organism: Homo sapiens
Source: KEA3, STRING library
Content: functional partners from STRING

Associated proteins (1196):
NCALD, NECAB2, AK7, DNAJA2, MAST1, CDK15, CDC42BPG, MAPK13, CSNK2A1, PRKCZ, PDE4A, ABHD17A, RHOU, MAP3K14, IGF1R, WDR38, CDC42BPB, CCNG2, KCNIP3, ANKRD2, PKMYT1, MOB2, ATP10A, CIB4, CEBPD,
ANKRD35, LRRK1, ATP10B, MYL12A, ATP13A1, BCAR3, NKPD1, HDAC1, STXBP1, PPP1R7, DUSP21, CIRBP, GPI, RASD2, ROS1, PSMA7, MAP3K7, CDK18, ANKRD42, RASSF1, PRKAG1, DUSP19, YTHDF2, STK24, PPP6C,
MLKL, RPS6KB2, PPP2R5A, TANC2, EPS15, CCNO, CFAP52, CYBB, EIF4B, RIT2, LRRC49, RAI14, ANKRD46, GRID2IP, PPEF2, GUCA1C, RRAS2, OBI1, YTHDF1, SEPTIN3, DUSP6, CDK19, SOX5, WDR77, GPN2,
ASB16, PRKAR1A, STK39, RAB4B, CCNC, CDK2, TUBAL3, TTC32, DUSP28, EEPD1, ESPN, HNRNPD, MUSK, RASL10A, IKBKE, PLXDC2, RHOT1, EFCAB11, FLCN, PDLIM1, CHUK, IPO11, RASA3, DDI2, FBXL4,
CHP2, ENO4, HPX, ATP2C2, MYO3B, HIF1AN, WDR45, RHOA, ENTR1, PRKACB, TRIM23, GCK, ROCK2, CALM3, FAM86C1P, ANKRD6, HNRNPAB, HRAS, LRATD2, SHANK2, AHI1, DROSHA, PRKCH, RHOF, TTC28,
OCM, CSNK1D, PPEF1, SOX6, ATP8A2, MAMDC4, TRPA1, KDM6B, AIF1L, DUSP15, CALML6, ANKRD39, RIBC2, ARHGAP10, ATP8B1, BMPR1A, ROR1, LRRC23, ACVR2A, KRABD5, MET, TNS3, HUS1B, EEF2, CCNJL,
RASL12, PTPDC1, ARRDC1, HSPA4L, HNRNPCL1, TNF, KCNIP1, CDKN3, EPHA3, ATG4C, PPP5D1P, UPF1, YWHAH, CASK, CDKN2A, WWP1, FZD3, CETN1, FKBP11, KANK2, MAP3K1, CHEK2, SRPK3, HIP1R, DUSP13B,
RGS4, ANKRD9, BAG3, NSG1, SRPK2, CDC42BPA, RCVRN, RAP1B, TBK1, RND1, NFKBIA, PIK3C2B, MYL6B, GRHL2, ULK2, ARRDC3, CDKN2B, RABL2A, RIPK2, CCNI2, TNNC2, DYRK1B, SLC2A12, RAP2A, ARL17A,
EPHA1, EFCAB13, NFKBID, ANKRD18B, ANKLE1, H6PD, KLHDC9, CDK1, REM1, KCNIP2, SRC, PDP2, MRPL37, NXPH1, ANKRD23, MOSMO, RBM3, MYL9, HDAC3, CALM2, COP1, FBXL12, CALML4, FBXL16, ADAMTSL1,
UBL4B, HNRNPA2B1, STYXL1, ARF5, PAAF1, ACVR1, SGK1, OGDH, TRIM45, EPHB2, ARL5C, PMP22, ANKRD49, CPLANE2, PPP2R5E, BTK, SLC12A7, PPP1CA, ASB2, RAB14, PIK3CD, ADCK2, RAD17, RUVBL2, PDE4B,
PDCD4, WDR27, DYNC1H1, ARL17B, PPP3R2, ATP11C, TKT, MAP3K21, CDK14, ARL16, UBBP4, ANKRD27, FES, COQ8A, TESC, MYL3, HDAC6, MPP2, FEM1B, MCM9, ATP2A3, CALML5, MAPKAPK5, NTRK1, ERN1,
CBLN2, DSTYK, TYR, ANKRD29, STXBP2, ACACB, TAT, XRN1, AK2, GPIHBP1, FEM1A, AXL, KIAA0040, ROCK1, UBE2N, DMPK, AMHR2, PNOC, EPHB1, ARRDC2, ARF4, RAB2B, GABPB1, ANKRD65, CSNK2A3,
PRKAR1B, EDF1, RAD1, SOX2, PDZK1IP1, ULK1, POLH, CCT5, UNG, NPNT, RHOH, RNASEL, ANKRD52, PCSK9, KIDINS220, WDR31, SF3A3, RHBDL3, ANKRD28, MAPK12, FBXL15, TENT4A, IMP4, FBXL17, FDXR,
EPHA5, DOK5, RAC2, DUSP3, SMURF1, USH1G, SSH3, ARL4C, EPHA6, PRKCQ, BIRC6, SBDS, PRKDC, HENMT1, CACNG3, UQCRH, HNRNPDL, RABEPK, RERG, ABL2, GAS7, WDR45B, NRARP, PPP2R5D, PIK3C2G,
CABP5, SPEG, SLC9A8, IKBKB, SOX30, RRAD, ANKRD30B, RAB4A, WEE1, NME3, PBK, PI4KA, SFN, PHF2, MAPK11, NFKBIZ, BRSK2, HSF4, CCNP, MAP3K2, RHEBL1, PDYN, NAP1L1, VAV3, ELP3,
CALB2, TULP1, STYXL2, TBC1D10C, ANKRD24, ARL4D, ARAF, SURF6, ULK4, HNRNPCL2, PRKCE, NRAS, ATP8B4, DNAAF11, STK33, KCNJ18, ERAS, FER, KIAA0232, KLF11, LRRC56, ABL1, CIB1, ZSCAN32, SOX21,
DUSP23, DUSP29, HPCA, ASB13, HCK, TXNIP, GUCA1B, ESPNL, HDAC11, CCNA1, SNX7, SRSF10, MTPN, TYK2, TPTE, YTHDF3, KRAS, RND2, PIDD1, SMURF2, BRAF, ATP2A2, NUDT16L1, TXK, MPHOSPH8,
DUSP26, MAPK1, AK4, METRN, QPRT, NUDT12, GLIS2, ANKRD60, PTP4A1, ATP2A1, RAB39A, HSF1, KDM2A, FOXO4, FKBP5, TGFBR2, CABP4, CDK16, RHOT2, FBP1, PDPK1, ATG4B, ACSL4, PHF8, PKN1,
CCNA2, VIPR2, SLC46A3, E2F2, HIP1, CALM1, NUP37, LRRCC1, POLI, WDR5, PRKACA, FKBP10, NFIL3, YES1, ANKRD61, MIB2, TNS2, RAC3, SPATA17, ACVR2B, SNX11, YWHAB, ANKS6, PPP3CA, CYCS,
ANKRD37, ZFAND4, RASL11A, CCNF, HDAC7, ATR, CDK12, ANK1, PIK3C2A, ASB18, ZBTB7B, RCN2, PPP2R2C, NTRK3, RHOQ, PRKAB1, ANKRD36, RAB39B, CSNK2A2, DRC3, SPRY1, ELOVL1, DNAH1, MAP3K10, RHOJ,
SGK3, TREH, ATP8B2, TRIB1, KANK4, PPM1L, PPM1B, LYN, HNRNPA1, GPD1L, HUS1, SNX1, AMN1, ANKRD26, ANKRD55, ANKRD18A, BOLL, DEFB119, KLHDC1, SPTA1, TESK1, IRAK4, NCS1, HDAC5, ABTB1,
CDC42, MAP2K5, DUSP4, HNRNPA1L2, ITK, PRKG2, RAD9B, PRKCD, CAMKK1, KCNAB2, MRPL44, AK8, PPP1R12A, ANKRD50, SPO11, DUSP8, ACSL3, GSK3A, FOXA3, UBE2D2, JAK2, RPS6KB1, FBXL19, TRRAP, EFCAB7,
PNPLA6, CCNE2, WDR59, DUSP18, PPP6R1, RASL10B, SEPTIN12, ARL6, ADAM8, CABP1, NFKB2, RAC1, TBC1D2, ARL5A, FBXL6, ANKS1B, CHP1, RAB2A, STK17A, OASL, PPP1R16B, LONRF2, BMPR1B, MATK, NAP1L2,
CAB39, RAD23A, RALY, DIRAS3, GPR180, BCL3, UBE3B, ASB3, DUSP14, TONSL, SMG1, ARF6, FGR, PVALB, CIB2, SLC24A4, SEPHS1, TGFBR1, PDE4D, FLYWCH2, CEP97, DNAJA1, CASKIN1, UBL4A, RAP1A,
RARA, KLHDC2, HDAC2, ASB8, UTP23, CCDC144A, ASZ1, MIDEAS, PPP2CB, ARHGAP42, ANKRD30BL, YWHAG, KCNAB1, RHOG, MAP3K3, PASK, NAP1L3, TBC1D2B, TNNI3K, ATP8A1, MINK1, ATP2C1, RASD1, DAZL, STX12,
PPP3R1, RAB25, ATG4A, RAB11B, ZCRB1, LINC02914, SH3PXD2A, CCL14, RIPK1, ANKDD1B, STK17B, NTN4, S100PBP, ANKRD20A1, PPP1CC, PIGY, PDHA1, ASB9, SLC2A13, RIPK4, PPP2R5B, ZFP36, GRTP1, FAU, ANKS1A,
ATP11B, GLCE, HSFX1, CDK3, RAF1, WDR49, ASB11, MAP2K1, AK9, ANKRD63, TRNAU1AP, NME8, SSH2, STK32A, ANKRD1, CAMSAP3, BAG2, KANK1, DNAAF1, MYLK3, PTK6, TP53, PIK3CB, EFCAB6, DEFB123,
TINAG, USP32, KCNJ12, SUGCT, OCM2, HNRNPC, RIPK3, RHOBTB2, ARL8A, RAP2B, ARL10, DUSP12, RRM2B, UACA, SYNPR, AKT2, RACK1, AKT1, LRGUK, EPHA4, CNOT12, STXBP3, UBE2D3, PRC1, EFL1,
EIF2AK4, RHOC, GMEB1, CAB39L, PIK3CG, FBXL14, HDAC8, IGFL3, DUSP9, FBXL3, PKN3, CNTRL, CAMKK2, PPM1F, COQ8B, CLIC1, ASB15, EPHA2, PRKAG3, SOD2, CCNE1, DUSP2, PHLPP2, PPM1E, ARRDC4,
KSR1, TRA2B, STK32C, LRRIQ1, CALN1, PP2D1, ANKHD1, FOXD3, RALB, RPTOR, ASB4, USP6, TSR2, FBXL9P, CDC25C, CDKN2D, CTCF, AMBRA1, MYL5, CASKIN2, CRISPLD1, LIMK1, ACVR1B, MYL6, DDX6,
ANKRD16, PSMD10, ASB14, CALML3, UBE4B, GEM, ASB12, YWHAZ, RRM2, FBXL22, CDK13, ANKRD7, SSH1, ANKRA2, SNX30, DIRAS1, ANKMY2, TBC1D30, ANKAR, THOC5, PPM1G, LCK, CCNB1, CDC14B, PDIK1L,
DNAJC10, HDAC10, ATG4D, BOLA2B, MAPK7, EXOC7, CDK6, NAP1L4, STRADA, ARF1, MAPK6, UBD, ATP8B3, UBE4A, ERN2, NDUFAB1, ANKFY1, CNOT1, FBXL13, NELL1, TRA2A, KANK3, PHKA2, MAP7, MAPK3,
JAK1, ISG15, WEE2, JUN, PRP4K, NAP1L5, TNKS, STXBP6, HDAC9, ANKS3, SLIRP, FOSL2, PDP1, NFKBIE, HDAC4, CTTNBP2, RERGL, OXSR1, OPHN1, CBLN4, ERI2, RBM34, CCNI, STK38L, PPM1D,
KCNIP4, TMEM151A, PRKCI, GABPB2, ANKRD66, HACE1, ANKK1, ANKRD36C, DUSP1, ZNF524, SLC2A6, NFKBIB, MYLK4, TMC7, PKN2, EPHA10, EMC1, EPHB3, ARL9, PPY, MAP3K11, CNBP, ICAM4, HSPA4, CCNB3,
INSR, MAP3K20, MAP3K19, FZD9, SMARCD1, MAP2K2, LRRC46, MALRD1, RHOV, PI4KB, ATP11A, ASB1, PALS2, WSB1, EXOC6, LIMK2, DNAJC6, TRIM63, HK3, ARL11, MYO3A, MYL11, PRKG1, EML1, CDX2,
VSNL1, TRIB3, SYK, HPCAL1, SPATA21, TNNC1, ETV5, SRPK1, HNRNPA0, SNX4, YWHAE, IRAK3, OAZ1, SRMS, PPP5C, RAB11A, FBXO39, RHOBTB3, LRRC43, RIT1, EIF2AK1, RABGEF1, MYL12B, PTEN, ATP6V1A,
TXNRD1, FYN, RFXANK, FOXL2, YWHAQ, ARL14, ZNF322, ARL4A, ANKRD53, TMEM217, PPP1CB, MCM2, FGFR1OP2, PHF3, CIT, ACOXL, HYI, GUCA1A, EPHA7, DNAJC27, CRIPT, HNRNPA3, PPP1R12B, ARL8B, PRKAR2B,
ANKRD20A2P, TNKS2, RAD23B, PRPF3, AKT3, PIK3C3, GAK, RAB3IP, WDR13, SNX2, STYX, PRKX, ANKRD10, GPR160, TNS4, NAP1L6P, EPHA8, CAT, LRRC9, STRADB, SNX8, RALA, CDK17, FRK, DNAJA4,
CNBD2, MERTK, PPP2R5C, HPCAL4, ARRDC5, CD72, TRIP12, SRSF12, LRRC61, FOS, ZAP70, PRKN, ARL3, ANKRD20A3P, TPTE2, RASL11B, MYL2, KDM7A, CDC25B, GALP, MAPK14, UBB, ACSF2, MYL4, STK35,
WDR5B, NR1D2, GSK3B, TAB1, DIRAS2, JUNB, PPP2R2D, SOX13, ZNF397, ULK3, SLC2A10, PPM1K, MST1R, ARL15, PPM1A, DUSP16, KSR2, PPP2R2A, CCNG1, DUSP22, PPTC7, RALYL, BARD1, FBXO42, RAB42,
REM2, SGK2, CETN2, ANKRD30A, CSK, STK38, SERINC2, RAB12, RHOBTB1, FBXW7, NFKB1, ROR2, ANKRD36B, CCDC6, EPM2A, OR2A4, AK3, ASB10, SNCAIP, FOXA2, BATF3, PPP3CC, GPD1, JAK3, BAG6,
MAP3K9, MYL10, ACACA, CDC25A, CALB1, PRKAG2, BLK, ATP5PF, ETV1, RAD9A, PPP2CA, PPP4C, SLF1, ANKRD20A4P, EIF4H, MAPK4, ASB6, CDKN2C, PRKAR2A, DNAL1, SLC6A11, ARHGAP26, SCGN, ANK3, ADGRD1,
TYRO3, GAPVD1, CHRAC1, EXOC6B, ARFIP1, ANKRD17, EPHB4, ANKDD1A, PPP1R12C, RNF20, AANAT, PAN3, OR52N2, DUSP10, ESPL1, CCNB2, ANKRD22, A1BG-AS1, INSRR, ILK, EFTUD2, ANKS4B, PPP6R3, NOTCH1, ASB7,
CEBPA, BRSK1, RABL2B, ARL5B, TRIB2, RND3, C1orf167, TPCN1, CHCHD10, NFATC3, CIB3, NTRK2, VAC14, RANGAP1, IRAK1, POU5F1, PTK7, UBC, STK32B, SRP14, MYL1, ANK2, HS6ST3, EFCAB3, MYL7,
SEPTIN9, EFCAB9, TANC1, NR5A2, TNS1, DICER1, BOLA2, WDR90, IRAK2, PPM1N, SLC2A8, CABP7, MIB1, INVS, RAB3IL1, AIF1, TESK2, MAPK15, PIK3CA, ILKAP, RHEB, ARL13B, EXTL1, LRRIQ3, MRAS,
ANKEF1, MAP4K4, PLRG1, NADK, DET1, ARF3, EGR2, BMX, PNPLA7, PPP2R2B, FBXL7, NFYC, FEM1C, CDK8, DCAF11, FANK1, ZNF865, HSF2, DUSP7, SHANK1, LRRK2, PRKAB2, PPP1R16A, RHOB, MTOR,
MTCL1, TEN1-CDK3, DRC8, PPP3CB, PPP1R27, CPXM2, ATP10D, EPHB6, ANKRD44, CDC14A, KLHDC10, RAP2C, HSFX2, LTK, ACVRL1, ANKRD54, CDK4, ACVR1C, SPTBN1, PKDCC, FOXA1, RNF40, ACOT7, MOS, TEC,
CETN3, RHOD, XRCC6, CABP2, DUSP5, ARL1, ASB5, KDM2B, CHEK1, ANKRD62, ALK, EMP1, SH3PXD2B, BMPR2, WDR88, HAO1, CEBPB, WSB2, PRKACG, CLXN, RRAS

Kinase: STK40 (serine/threonine kinase 40)
